Organism: Xenopus laevis
Source: Alliance of Genome Resources disease annotations
Evidence codes: IEA electronic annotation

Associated genes (1):
- pigy.L (phosphatidylinositol glycan anchor biosynthesis class Y L homeolog): implicated via orthology, IEA based on PIGY (Hsa)

Disease: hyperphosphatasia with impaired intellectual development syndrome 6
A hyperphosphatasia with impaired intellectual development syndrome that has material basis in homozygous mutation in the PIGY gene on chromosome 4q22.
Identifier: DOID:0070437
Synonyms: GLYCOSYLPHOSPHATIDYLINOSITOL BIOSYNTHESIS DEFECT 12; glycosylphosphatidylinositol biosynthesis defect 40; GPIBD12; GPIBD40; HPMRS6; HYPERPHOSPHATASIA WITH INTELLECTUAL DISABILITY SYNDROME 6
Parent terms: is a hyperphosphatasia with impaired intellectual development syndrome
